Organism: Sus scrofa
Source: Gene Ontology annotations
Aspect: molecular function
Evidence codes: EXP inferred from experiment; IEA electronic annotation

Genes annotated directly (4):
- CMPK1: enables, IEA
- CMPK2: enables, IEA
- AK1 (adenylate kinase 1): enables, EXP PMID:2551297; IEA
- GUK1 (guanylate kinase 1): enables, EXP PMID:1383219; IEA

Further genes annotated to more specific terms (10):
AK4, AK8, A0A8W4FKI6, A0A287BQC1, AK2, A0A287AZQ6, AK5, AK7, AK3, AK6

GO term: nucleoside monophosphate kinase activity
Catalysis of the reaction: a ribonucleoside 5'-phosphate + ATP = a ribonucleoside 5'-diphosphate + ADP.
Identifier: GO:0050145
Synonyms: nucleoside-phosphate kinase activity
Parent terms: is a phosphotransferase activity, phosphate group as acceptor; is a nucleobase-containing compound kinase activity
Child terms with annotated genes: AMP kinase activity (9); GMP kinase activity (2); UMP kinase activity (3); CMP kinase activity (1)
